Organism: Homo sapiens
Source: Harmonizome dataset DGIdb Drug Targets 2026
Set type: drug
Association: protein-drug associations by data aggregation and curation
Measurement: association by data aggregation

Genes (22):
- SRC (SRC proto-oncogene, non-receptor tyrosine kinase)
- THPO (thrombopoietin)
- TSHR (thyroid stimulating hormone receptor)
- RGS4 (regulator of G protein signaling 4)
- MPHOSPH8 (M-phase phosphoprotein 8)
- HIF1A (hypoxia inducible factor 1 subunit alpha)
- MTOR (mechanistic target of rapamycin kinase)
- CBX1 (chromobox 1)
- ATXN2 (ataxin 2)
- ATAD5 (ATPase family AAA domain containing 5)
- ALDH1A1 (aldehyde dehydrogenase 1 family member A1)
- HSD17B10 (hydroxysteroid 17-beta dehydrogenase 10)
- IDH1 (isocitrate dehydrogenase (NADP(+)) 1)
- CYP2C9 (cytochrome P450 family 2 subfamily C member 9)
- MAPT (microtubule associated protein tau)
- TP53 (tumor protein p53)
- GMNN (geminin DNA replication inhibitor)
- VDR (vitamin D receptor)
- CYP1A2 (cytochrome P450 family 1 subfamily A member 2)
- NFE2L2 (NFE2 like bZIP transcription factor 2)
- EHMT2 (euchromatic histone lysine methyltransferase 2)
- CYP3A4 (cytochrome P450 family 3 subfamily A member 4)

Gene set: TYRPHOSTIN A9
Link: https://dgidb.org/results?searchType=drug&searchTerms=TYRPHOSTIN A9
